Organism: Homo sapiens
Source: CellMarker 2.0
Tissue: Undefined
Condition: normal

Marker genes (2):
- FOXJ1 (forkhead box J1): experiment (PMID 31209336)
- ACE2 (angiotensin converting enzyme 2): experiment (PMID 34731648)

Cell type: Ciliated cell, Undefined
Cell Ontology: CL:0000064
Papers: A cellular census of human lungs identifies novel cell states in health and in asthma. Nature medicine 2019 (PMID 31209336) | An airway organoid-based screen identifies a role for the HIF1α-glycolysis axis in SARS-CoV-2 infection. Cell reports 2021 (PMID 34731648)
